Organism: Macaca mulatta
Source: Gene Ontology annotations
Aspect: biological process
Evidence codes: IBA biological aspect of ancestor; IEA electronic annotation

Genes annotated directly (3):
- DSE: involved in, IBA
- DSEL: involved in, IBA
- CHST14 (carbohydrate sulfotransferase 14): involved in, IBA; IEA

Further genes annotated to more specific terms (8):
B3GALT6, CHST12, CSGALNACT2, HEXA, HEXB, IDS, IDUA, UST

GO term: dermatan sulfate proteoglycan metabolic process
The chemical reactions and pathways involving dermatan sulfate proteoglycans, which consist of a core protein linked to a dermatan sulfate glycosaminoglycan. The dermatan sulfate chain is composed of the repeating disaccharide unit beta-(1,4)-D-hexuronic acid-beta-(1,3)-N-acetyl-D-galactosamine. The former can be a mixture of sulfated and nonsulfated D-glucuronic and L-iduronic acids, and the latter can be O-sulfated.
Identifier: GO:0050655
Synonyms: chondroitin sulfate B proteoglycan metabolic process; chondroitin sulfate B proteoglycan metabolism; dermatan sulfate proteoglycan metabolism; dermatan sulphate proteoglycan metabolic process; dermatan sulphate proteoglycan metabolism
Parent terms: is a proteoglycan metabolic process
Child terms with annotated genes: dermatan sulfate proteoglycan catabolic process (4); dermatan sulfate proteoglycan biosynthetic process (6)
